Organism: Homo sapiens
Source: Enrichr library BioPlex 2017
Set type: proteins that physically interact with the named protein or belong to its complex
Resource: http://bioplex.hms.harvard.edu/

Genes (12):
ADNP, DCAF10, FLYWCH2, HINT1, MOCOS, RHOA, TTF2, UGP2, WDR73, ZMYM6, ZNG1F, ZYG11B

Gene list: HDAC7
